Compound: doxazosin
Species: Homo sapiens
Database: DSigDB
Evidence: approved drug, PubChem bioassay activity

Targets (14):
- ADRA1A (adrenoceptor alpha 1A): Ki 0.000537 uM; Ki 0.0026 uM
- ADRA1B (adrenoceptor alpha 1B): Ki 0.00074 uM; Ki 0.000813 uM
- ADRA1D (adrenoceptor alpha 1D): Ki 0.000813 uM; Ki 0.0012 uM; IC50 0.00338 uM
- ADRA2A (adrenoceptor alpha 2A): Ki 0.729 uM
- ADRA2C (adrenoceptor alpha 2C): Ki 0.28 uM
- ADRB2 (adrenoceptor beta 2): IC50 2.748 uM
- ATAD5 (ATPase family AAA domain containing 5): Potency 23.0999 uM
- HTR2B (5-hydroxytryptamine receptor 2B): IC50 0.368 uM
- HTR2C (5-hydroxytryptamine receptor 2C): IC50 0.544 uM
- KCNH2 (potassium voltage-gated channel subfamily H member 2): IC50 0.58884 uM; IC50 2.2155 uM
- MMP1 (matrix metallopeptidase 1): IC50 5.749 uM
- MTOR (mechanistic target of rapamycin kinase): Potency 11.6681 uM
- SLC6A3 (solute carrier family 6 member 3): IC50 0.188 uM
- SLC6A4 (solute carrier family 6 member 4): IC50 2.688 uM
